spontaneous exocytosis of neurotransmitter
Rattus norvegicus, Gene Ontology annotations

The release of a neurotransmitter into the synaptic cleft, where the release step is independent of the presence of calcium ions (Ca2+). The neurotransmitter is contained within a membrane-bounded vesicle, and is released by fusion of the vesicle with the presynaptic plasma membrane of a nerve cell.

Identifier: GO:0048792
Synonyms: spontaneous synaptic vesicle exocytosis
Parent terms: is a neurotransmitter secretion; is a synaptic vesicle exocytosis
Aspect: biological process
Evidence codes: IDA direct assay; IMP mutant phenotype

Genes annotated directly (2):
- Prkaca (protein kinase cAMP-activated catalytic subunit alpha): involved in, IMP PMID:17190793
- Syt12 (synaptotagmin 12): involved in, IDA PMID:17190793
